Organism: Macaca mulatta
Source: Gene Ontology annotations
Aspect: biological process
Evidence codes: IEA electronic annotation

Genes annotated directly (2):
- LBP (lipopolysaccharide binding protein): involved in, IEA
- TLR9 (toll like receptor 9): involved in, IEA

Further genes annotated to more specific terms (7):
LY96, NOD2, NR4A1, SCARB1, SSC5D, TLR4, TREM2

GO term: detection of molecule of bacterial origin
The series of events in which a stimulus from a molecule of bacterial origin is received and converted into a molecular signal.
Identifier: GO:0032490
Synonyms: detection of bacteria associated molecule; detection of bacterial associated molecule; detection of bacterium associated molecule
Parent terms: is a response to molecule of bacterial origin; is a detection of chemical stimulus; is a detection of external biotic stimulus
Child terms with annotated genes: detection of lipopolysaccharide (5); detection of peptidoglycan (2); detection of bacterial lipoprotein (1); detection of lipoteichoic acid (1)
